Organism: Homo sapiens
Source: Harmonizome dataset Pathway Commons Protein-Protein Interactions
Set type: interacting protein
Association: protein-protein associations from low-throughput or high-throughput protein-protein interaction data
Measurement: association by data aggregation

Genes (60):
AHR AKT1 ATF4 BACH1 BPTF BRCA1 CASP1 CASP3 CDKN1A CHD6 COPS7A CREB3 CREBBP CUL3 EEF1G EIF2AK3 ENC1 GADD45GIP1 GSK3B JUN JUND KEAP1 KPNA3 MAFF MAFG
MAFK MAP2K1 MAP2K2 MAPK8 MAPK9 MYC NCOR1 NCOR2 NFE2 NFE2L3 NQO1 PGAM5 PMF1 PPARG PRKCA PRKCD PRKCG PRKCH PRKCQ PSMB5 RARA RBMX RNF4 RPS27A SIAH2
SMARCA4 SQSTM1 SUMO1 SUMO2 SUMO3 TRIM24 UBC UBE2E2 UBE2E3 YY1

Gene set: NFE2L2
nuclear factor, erythroid 2-like 2. This gene encodes a transcription factor which is a member of a small family of basic leucine zipper (bZIP) proteins. The encoded transcription factor regulates genes which contain antioxidant response elements (ARE) in their promoters; many of these genes encode proteins involved in response to injury and inflammation which includes the production of free radicals. Multiple transcript variants encoding different isoforms have been found for this gene. [provided by RefSeq, Jan 2012] (NCBI Entrez Gene Database, 4780)
Link: http://www.ncbi.nlm.nih.gov/gene/4780
